diabetic retinopathy
Rattus norvegicus, Rat Genome Database disease ontology annotations

Disease of the RETINA as a complication of DIABETES MELLITUS. It is characterized by the progressive microvascular complications, such as ANEURYSM, interretinal EDEMA, and intraocular PATHOLOGIC NEOVASCULARIZATION.

Identifier: DOID:8947
Synonyms: diabetic retinopathies; retinal abnormality - diabetes-related
Parent terms: is a diabetic angiopathy; is a retinal vascular disease
Child terms with annotated genes: proliferative diabetic retinopathy (31); background diabetic retinopathy (6)
Evidence codes: IDA direct assay; IEP expression pattern; IMP mutant phenotype; ISO sequence orthology; ISS sequence or structural similarity

Genes annotated directly (151):
- Ace: ISO from GAD PMID:15118671; ISO PMID:2157294 | susceptibility, ISO PMID:11106834; ISO PMID:23065222
- Ace2: ISO from CTD PMID:31380462 | treatment, ISO PMID:21792177; ISO PMID:31380462
- Acp1: ISO PMID:12495297
- Adipoq: ISO PMID:24655058 | disease progression, ISO PMID:17970779
- Adm: ISO PMID:19216096
- Adrb3: ISO PMID:9313761
- Ager (advanced glycosylation end product-specific receptor): IEP PMID:23587252; ISO PMID:11375354; ISO from GAD PMID:15118671; 3 more | severity, ISO PMID:16969646 | susceptibility, ISO PMID:19542745 | treatment, IDA PMID:23146804; ISO PMID:22171162
- Agt: ISO PMID:10862638; ISO from CTD PMID:15387897 | treatment, IMP PMID:21792177
- Agtr1a: ISO from CTD PMID:16601577
- Akr1b1: IDA PMID:17003340; IEP PMID:8150024 | susceptibility, ISO PMID:16701918; ISO PMID:19587357
- Akt1: IEP PMID:31759996
- Ang: ISO PMID:18978347
- Angpt1: ISO PMID:12000720
- Angpt2: IDA PMID:16520919; IEP PMID:16520919
- Aoc3: ISO PMID:11522499
- Apoa4: ISO PMID:19081814
- Apob: ISO PMID:19448981
- Apoc3 (apolipoprotein C3): severity, ISO PMID:15642486
- Apoe (apolipoprotein E): susceptibility, ISO PMID:16862278
- Apoh: ISO PMID:18695102
- Aqp4: IMP PMID:22449442
- Atg7: IEP PMID:32272782; ISO PMID:32272782
- Bdkrb1: treatment, IEP PMID:18311190
- Bdnf: IEP PMID:15331553
- Becn1: IEP PMID:32272782; ISO PMID:32272782
- Casp3 (caspase 3): IEP PMID:19187597; ISO PMID:19013511; ISO from CTD PMID:20654064
- Casp9: ISO PMID:18369072
- Cat: IEP PMID:21314438
- Ccl2 (C-C motif chemokine ligand 2): IEP PMID:23010641
- Ccl5: ISO PMID:18978347 | severity, ISO PMID:16249511
- Ccn2 (cellular communication network factor 2): IEP PMID:19450451
- Ccr5: ISO PMID:22677420
- Cd34: IEP PMID:31759996
- Cd59b: IEP PMID:12453906
- Cdkal1: disease progression, ISO PMID:28821857
- Cfb: ISO PMID:23864767
- Cfh: ISO PMID:23296223; ISO PMID:23864767
- Cldn1: treatment, IEP PMID:25685822
- Clu: treatment, ISO PMID:19875648
- Crp: ISO from CTD PMID:20012460; ISO PMID:20012460
- Cxcl10: ISO PMID:17194635
- Cxcl12: severity, ISO PMID:15630447
- Cyba: IEP PMID:19685553
- Dll4: ISO PMID:30787185 | severity, ISO PMID:34362349
- Edn1: IEP PMID:20628425; ISO PMID:18806884; ISO PMID:19293263
- Egfr: ISO PMID:7947554 | treatment, ISO PMID:23831329
- Eln: ISO PMID:11707314
- Elovl4: IEP PMID:24736612
- Eng (endoglin): ISO PMID:16202216
- Ep300: IMP PMID:21885871
- Epo (erythropoietin): ISO PMID:18235022; ISO PMID:18458324; ISO PMID:18670462 | susceptibility, ISO PMID:24508793
- F13a1: ISO PMID:11375345
- F3: ISO PMID:12417540
- F7: ISO PMID:10837382
- Fgf2: IEP PMID:14975211; ISO PMID:17997184; ISO PMID:18279437; 1 more
- Flt1: ISO PMID:17143550 | treatment, IEP PMID:18174522
- Fuca1: IEP PMID:10353622
- Gad2: ISO from CTD PMID:21412422
- Gapdh: IEP PMID:18852331
- Gc: ISO PMID:16080911
- Ggt1: ISO PMID:11311965
- Gh1: ISO PMID:3183302
- Glo1: ISO PMID:21738003
- Glul: treatment, IEP PMID:34133251
- Gstm1: susceptibility, ISO PMID:19752172
- Gstt1: disease progression, ISO PMID:15927971
- Hes1: ISO PMID:30787185
- Hey2: ISO PMID:30787185
- Hfe: ISO PMID:15347835
- Hgf: ISO PMID:15525877 | disease progression, ISO PMID:18335393
- Hif1a: IEP PMID:22110070 | severity, ISO PMID:17229797 | treatment, IDA PMID:20515763
- Hras: IDA PMID:14988264
- Icam1: ISO from CTD PMID:10485912; ISO PMID:18834676; ISO PMID:18942221 | treatment, IEP PMID:25066112
- Igf1: ISO PMID:17194636 | susceptibility, ISO PMID:16873705
- Igf1r: disease progression, IEP PMID:12781065
- Il10: ISO PMID:16696964; ISO PMID:18978347; ISO PMID:22105495 | susceptibility, ISO PMID:18988929
- Il18 (interleukin 18): ISO PMID:16260350; ISO PMID:19011009
- Il1a: ISO PMID:18978347
- Il1b: ISO PMID:16284605; ISO PMID:18978347
- Il6: ISO PMID:17725274; ISO PMID:18988929; ISO PMID:19140096 | susceptibility, ISO PMID:19542902
- Ins2: ISO PMID:22046295; ISO from CTD PMID:30463601
- Insr: ISS from MouseDO
- Ireb2: treatment, IMP PMID:35275447
- Itga2: severity, ISO PMID:12540964 | susceptibility, ISO PMID:23776381
- Itga4: treatment, IMP PMID:19553613
- Itgam: IEP PMID:33614447
- Itgb3: ISO PMID:11375345
- Jag1: ISO PMID:30787185
- Kcnj10: treatment, IDA PMID:21672350; IEP PMID:22143324
- Kdm1a: IEP PMID:23423566; ISO PMID:23423566
- Keap1: IEP PMID:23633659
- Lta: susceptibility, ISO PMID:11399938
- Mesp1: ISO PMID:33221518
- Mfn2: IEP PMID:28487236
- Mir126b: IEP PMID:33416109 | ameliorates, IDA PMID:33416109
- Mir17 (microRNA 17): treatment, ISO PMID:33333415
- Mir21 (microRNA 21): IEP PMID:31759996
- Mir320a: ISO PMID:32178730
- Mir499a: IEP PMID:32160960
- Mmp2: ISO PMID:12714657; ISO PMID:18552985
- Mmp9: ISO PMID:16643893; ISO PMID:21933988 | disease progression, ISO PMID:10374894
- Mthfr (methylenetetrahydrofolate reductase): susceptibility, ISO PMID:9040583
- Mysm1: susceptibility, ISO PMID:21310492
- Nfe2l2: IDA PMID:23633659
- Ngf: IMP PMID:24030532; ISO PMID:18282491
- Nos1: IEP PMID:17545029
- Nos3: IEP PMID:23059402; ISO PMID:11918626; ISO PMID:17973941 | onset, ISO PMID:15890549 | severity, ISO PMID:20435587 | susceptibility, ISO PMID:23776381 | treatment, IDA PMID:18840783
- Notch1: treatment, ISO PMID:30787185
- Nppa: ISO PMID:15273657
- Npr3: IEP PMID:15789000
- Nr3c1: IEP PMID:37904673
- Nrp1: treatment, ISO PMID:26554379
- Nutf2: ISO PMID:19404486 | treatment, IDA PMID:19404486
- Ocln: treatment, IEP PMID:25685822
- Pf4: IEP PMID:23352833
- Pgf: IEP PMID:21408222
- Pik3cg: IEP PMID:31759996
- Plk4 (polo-like kinase 4): treatment, IEP PMID:33416109
- Pon1: ISO from CTD PMID:20012460; ISO PMID:20012460 | susceptibility, ISO PMID:15270786; ISO PMID:16949520; ISO PMID:24100645
- Pparg: ISO PMID:17003451
- Ppargc1a: IDA PMID:20566666; IEP PMID:22003111
- Pten: IEP PMID:31759996
- Rbp4: severity, ISO PMID:30135138
- Retn: ISO PMID:17303077
- Robo1: IEP PMID:28973045
- RT1-Bb: severity, ISO PMID:8932997 | susceptibility, ISO PMID:19551681
- RT1-CE13 (RT1 class I, locus CE13): susceptibility, ISO PMID:22981956
- RT1-Db1 (RT1 class II, locus Db1): susceptibility, ISO PMID:23837223
- Serpina4: ISO PMID:8950506
- Serpine1: ISO PMID:9201602 | susceptibility, ISO PMID:19419896; ISO PMID:23281898
- Serpinf1 (serpin family F member 1): IEP PMID:16054135; ISO PMID:17658465; ISO PMID:18025835; 2 more | severity, ISO PMID:15059706
- Sgf29: severity, ISO PMID:21441570
- Sirt1: ISO from CTD PMID:24894401
- Slit2 (slit guidance ligand 2): IEP PMID:28973045
- Sod1: ISO from CTD PMID:19074809; ISO PMID:19074809
- Sod3: ISO PMID:12663605
- Stra6: treatment, ISO PMID:30096827
- Tgfbr2: ISO from ClinVar PMID:15731757
- Thbs1: IEP PMID:17117553; ISO from CTD PMID:17117553
- Timm44: IEP PMID:22003103
- Tlr4 (toll-like receptor 4): onset, ISO PMID:19135114
- Tnf: ISO PMID:16284605; ISO PMID:22105495 | disease progression, ISO PMID:10540181
- Uts2: ISO PMID:18338983
- Vcam1: ISO PMID:19237221
- Vdr: ISO PMID:15899948
- Vegfa (vascular endothelial growth factor A): IEP PMID:31759996; ISO from CTD PMID:11978667; ISO PMID:16636650; 2 more
- Vps26a: susceptibility, ISO PMID:28821857
- Vtn: IEP PMID:8804356; ISO PMID:7536680
- Vwf: ISO PMID:10077454
- Wfs1: susceptibility, ISO PMID:28821857
- Xrcc1: susceptibility, ISO PMID:30472145

Shown not to apply (12):
- Ace : no association, ISO PMID:7729604
- Ager : no association, ISO PMID:14704946; ISO PMID:22427038; ISO PMID:22475522
- Akr1b1 : no association, ISO PMID:21067572
- Apoe : no association, ISO PMID:11495633
- Cfb : no association, ISO PMID:23864767
- Glo1 : no association, ISO PMID:21738003
- Gstt1 : no association, ISO PMID:19752172
- Itga2 : no association, ISO PMID:18806884; ISO PMID:21632096
- Lta : no association, ISO PMID:16979413
- Nos3 : no association, ISO PMID:16581274; ISO PMID:17558849; ISO PMID:22017289
- Serpine1 : no association, ISO PMID:12660488; ISO PMID:7974340
- Tnf : no association, ISO PMID:16979413

Further genes annotated to more specific terms (20):
A2m, Bcor, Cald1, Calu, Ccn1, Col5a2, Col6a3, Coro1c, Enpp2, Il6r, Lrrc32, Map3k8, Mir23a, Mir29a, Mir423, Mir93, Pdgfb, Pdgfrb, Ptpn1, Srsf6
